Organism: Homo sapiens
Source: miEAA, GO Annotations indirect mature

microRNAs (10):
hsa-miR-7109-3p, hsa-miR-181a-5p, hsa-miR-4262, hsa-miR-543, hsa-miR-4272, hsa-miR-181c-5p, hsa-miR-9-3p, hsa-miR-548at-5p, hsa-miR-181d-5p, hsa-miR-181b-5p

microRNA set: medullary reticular formation development (GO:0021723)
